microRNA set: RP11-1060J15.7
Species: Homo sapiens
Database: miEAA, NPInter mature

microRNAs (1):
- hsa-miR-106a-3p
